microRNA: rno-miR-411-3p
Species: Rattus norvegicus
Database: miRDB v6.0
Method: targets predicted by MirTarget, scored from 50 to 100; a score above 80 is most likely real

Predicted targets, score 80 to 90 (32):
Snapin Tmem237 Jmjd1c Lrrtm3 Rab21 Tacc3 Papolg Slc4a10 Elavl2 Prkd3 Pde6d Etnk1 Id4 Dek Slitrk4 Nfat5 Mgat4a Retreg1 Ube2v2 Paics Prr7 Cp Zfp532 Ube3a Glrx3
Ccn2 Tceal9 Lhx6 Cnnm3 Fam133b Magee2 Hapln1

Predicted targets, score 90 to 100 (24):
- Kcmf1 (potassium channel modulatory factor 1)
- Plch1 (phospholipase C, eta 1)
- Dusp10 (dual specificity phosphatase 10)
- Zfp398 (zinc finger protein 398)
- Hspa4l (heat shock protein family A (Hsp70) member 4 like)
- Cntn4 (contactin 4)
- Ufl1 (Ufm1-specific ligase 1)
- Rai1 (retinoic acid induced 1)
- Rb1cc1 (RB1-inducible coiled-coil 1)
- Nlgn1 (neuroligin 1)
- Garin3 (golgi associated RAB2 interactor family member 3)
- Fbxo33 (F-box protein 33)
- Slc30a1 (solute carrier family 30 member 1)
- Bicd2 (BICD cargo adaptor 2)
- Fam174a (family with sequence similarity 174, member A)
- Lrrc40 (leucine rich repeat containing 40)
- Snx16 (sorting nexin 16)
- Krcc1 (lysine-rich coiled-coil 1)
- Mpzl2 (myelin protein zero-like 2)
- Zbtb11 (zinc finger and BTB domain containing 11)
- Spock3 (SPARC/osteonectin, cwcv and kazal like domains proteoglycan 3)
- Tmem204 (transmembrane protein 204)
- Smurf1 (SMAD specific E3 ubiquitin protein ligase 1)
- Tube1 (tubulin, epsilon 1)
